Organism: Homo sapiens
Source: Harmonizome dataset GO Cellular Component Annotations 2015
Set type: cellular component

Genes (22):
MRPS15, MRPS22, MRPS18C, MRPS2, MRPS18B, MRPS9, MRPS26, MRPS17, KGD4, MRPS11, MRPS5, MRPS33, MRPS6, MRPL42, MRPS35, MRPS28, MRPS14, MRPS18A, MRPS31, MRPS21, MRPS16, MRPS24

Gene set: organellar small ribosomal subunit
The smaller of the two subunits of an organellar ribosome. (Gene Ontology, GO_0000314)
Link: http://amigo.geneontology.org/amigo/term/GO:0000314
